Organism: Rattus norvegicus
Source: miEAA, GO Annotations indirect mature

microRNAs (1):
rno-miR-290

microRNA set: retrograde vesicle-mediated transport, Golgi to endoplasmic reticulum (GO:0006890)
